Mendez-Johnson immunoneurologic syndrome
Homo sapiens, Alliance of Genome Resources disease annotations

A syndrome characterized by failure to thrive with poor overall growth and additional highly variable features including immune dysregulation and neurologic abnormalities that has material basis in homozygous or compound heterozygous mutation in the RNU6ATAC gene on chromosome 9q34.

Identifier: DOID:0070749
Parent terms: is a autosomal recessive disease; is a syndrome
Evidence codes: IAGP association of genotype and phenotype

Associated genes (1):
- RNU6ATAC (RNA, U6atac small nuclear): implicated, IAGP
